NONHSAG006059
Homo sapiens, miEAA, NPInter mature

microRNAs (5):
hsa-miR-495-3p, hsa-miR-4644, hsa-miR-494-3p, hsa-miR-5688, hsa-miR-185-3p
